Organism: Rattus norvegicus
Source: DrugCentral

Targets (4):
- Adra2a (adrenoceptor alpha 2A): pIC50 7.6; gpcr
- Adra2b (adrenoceptor alpha 2B): pIC50 7.6; gpcr
- Adra2c (adrenoceptor alpha 2C): pIC50 7.6; gpcr
- Drd2 (dopamine receptor D2): pKi 8.24; gpcr

Compound: talipexole
